increased cellular phosphatidylinositol-4-phosphate level
Schizosaccharomyces pombe, PomBase single-locus phenotype annotations

A cell phenotype observed in the vegetative growth phase of the life cycle in which the amount of phosphatidylinositol-4-phosphate measured in a cell is higher than normal.

Identifier: FYPO:0000994
Synonyms: increased cellular phosphatidylinositol-4-phosphate level during vegetative growth; increased cellular PI(4)P level; increased cellular PI-4-P level
Parent terms: is a altered cellular phosphatidylinositol-4-phosphate level; is a increased cellular phosphoinositide level

Genes whose perturbation gives this phenotype (3):
- its3 (1-phosphatidylinositol-4-phosphate 5-kinase): its3-1 (amino_acid_mutation, Not assayed or wild type, cell growth assay) PMID:10950958
- ncs1 (calcium-binding protein): ncs1delta (deletion, microscopy) PMID:37815455
- pik3 (phosphatidylinositol 3-kinase Pik3): pik3::ura4 (disruption, Not assayed or wild type, Chromatography) PMID:7772832
